ZNF286B (zinc finger protein 286B (pseudogene))
Homo sapiens, ChEA3 tissue library, osteoblast

Content: genes co-expressed with the factor in samples of this tissue

Co-expressed genes (300):
CRB1, DNAAF2, SLC22A9, ZNF66, GLRX2, POMP, TXN, SMN2, NDUFAF4, COX16, AICDA, RPS28P7, CISD2, RP11-38O23.4, FAM110D, ASF1A, ACP1, CTD-2062F14.2, GOLGA7, GTF2F2, PSMA3, SLC25A33, HSD3B1, ATP6V1G1, GCSH,
SMIM30, MRPL50, LYSMD2, NIFK, ZC3H15, COMMD8, MED10, CELF5, SLC25A48, SNRPB2, SEC61B, CD3G, RBM34, TXNDC9, LRRC75A, CELF4, SSBP1, RALYL, CREM, HSD3BP5, FABP5, GGCT, PPIAL4G, COA6, LYSET,
RPL22L1, PAX5, RP11-217O12.1, UBE2E1, RP11-1396O13.2, MRPL36, SMIM20, SEC63P2, IER3IP1, DNAJC2, LLPH, ACOT13, CEACAM8, GTF2A2, PAX6, SS18L2, RND1, RPL21P135, NOVA2, SPANXB1, BCAS2, RWDD1, NOL7, RTRAF, ATOX1,
SERF1A, RP11-572P18.1, IMMP1L, MMADHC, CMC1, OR10J3, GCM1, SEC11C, SERF1B, NDUFC2, ZNF71, CYCS, TIMM9, PTRH2, APIP, DBIL5P, RPS2P5, TCEAL8, SUB1, PLGRKT, HSPE1, RP1-296G17.3, AK6, BET1, GEMIN2,
MRPL32, CHCHD1, POLR2K, MAIP1, DYNLT2B, SNURF, MKKS, NACA, MAGEA9B, NDUFB2, SLIRP, MRPL47, TATDN1, SDHAF3, TMEM132C, EAF2, ADRB1, RPL23, CENPS, MRPS17, SLC25A53, DCUN1D5, RIDA, TMEM208, RNF7,
SMIM8, CIRSR, LSM1, CAMTA1, CRIPT, B3GALT1, UQCC5, SMIM10L1, NSA2, RPS24, DNAJC15, BOLA3, C9orf152, FUOM, SFT2D1, CCNQ, PUS3, MCTS1, ATP5F1E, C18ORF21, AFP, COMMD6, UGT1A10, POLR2J, MPHOSPH6,
SRP19, RPS12, GNG10, AC009506.2, ZFAND2A, SOD1, NDUFS5, LRAT, RPF2, MRPS18C, KGD4, C16orf54, RPS27P25, SERPINB10, KIAA1210, MRPS33, SNRPE, TSLIG1, RPGR, ATG3, SEC11A, TXNDC17, CDC123, CCK, TCERG1L,
MRPL13, BLOC1S2, UQCC4, POU2F3, KRTAP21-2, TFPT, COX17, VCF2, CHCHD3, GON7, RPL7, RPS19BP1, PFDN1, MAGOHB, FUNDC1, NMB, ENY2, FCAMR, CHCHD4, OR7C2, IFTAP, TRMT10C, C9orf78, RHOH, KLLN,
UQCR11, PDCD5, CMC4, NCR1, MTRES1, GPN3, MALSU1, BOLA2, LY96, KRT10-AS1, CCDC59, SF3B6, AAMDC, LMOD3, PSMA4, OR10Y1P, SEM1, RP11-1281K21.1, TATDN3, RP9, RIPPLY3, GTF2E2, CXXC4, CCDC167, RP11-398J16.1,
NDUFB3, ATP5ME, DCTN6, PDCD10, POLR3K, HNRNPA1P3, SUMO1, TMEM126A, NDUFAF8, AKR1B10, SDHD, RBIS, RPL22, TBCA, DNAJC19, DNAJB5P1, ATP5MK, RP3-499B10.3, FAM24A, COX6C, APOO, FEM1AP3, H2AC18, EEF1E1, ACTR6,
DPM1, OR4F17, AKR1C7P, DNAAF10, RP11-241F15.1, ALG5, ZNHIT1, RP11-345J4.5, TEX101, SELENOK, TXNL4A, DYNLL1, EIF3M, MISO1, PIGBOS1, OR1I1, GPR85, SYCE3, TRPM6, METTL5, RPS27A, LIAS, RP11-54C4.2, C1orf53, TEX30,
THOC7, LAMTOR5, OR5BD1P, MIX23, NDUFA6, RP1-223H12.5, HDAC8, ECEL1P1, RP11-380D15.2, PET100, NDUFB6, OARD1, MRPL40, PRAMEF33, CPA3, PIGH, PTS, TPRKB, MRPL18, WNT10A, NDUFS4, FTH1P19, TIMM13, MRPS28, GCNT1P5
